taurine and hypotaurine metabolic pathway
Rattus norvegicus, Rat Genome Database Pathway Ontology annotations

Those metabolic reactions involved in the synthesis, utilization and/or degradation of taurine and hypotaurine.

Identifier: PW:0000165
Parent terms: is a metabolic pathway of other amino acids
Evidence codes: IEA electronic annotation; ISO sequence orthology

Genes annotated directly: IEA from KEGG; ISO from SMPDB (5):
Ado, Cdo1, Csad, Gad1, Ggt6

Genes annotated directly: IEA from KEGG (5):
Gad2 Ggt7 Baat Ggt1 Ggt5
